# Motor Disorders

Organism: Homo sapiens
Source: Rat Genome Database disease ontology annotations
Evidence codes: EXP inferred from experiment

Motor skills deficits that significantly and persistently interfere with ACTIVITIES OF DAILY LIVING appropriate to chronological age. (from DSM-V)

Genes annotated directly (3):
- LRRK2 (leucine rich repeat kinase 2): EXP from CTD PMID:31174552
- PRL (prolactin): EXP from CTD PMID:36100143
- ZEB2 (zinc finger E-box binding homeobox 2): EXP from CTD PMID:29326173

Further genes annotated to more specific terms (4):
- TAF8 (TATA-box binding protein associated factor 8)
- KCNN2 (potassium calcium-activated channel subfamily N member 2)
- MED16 (mediator complex subunit 16)
- PUM1 (pumilio RNA binding family member 1)

Identifier: DOID:9008297
Parent terms: is a disease of mental health
Child terms with annotated genes: Guillouet-Gordon syndrome (1); NEURODEVELOPMENTAL DISORDER WITH OR WITHOUT VARIABLE MOVEMENT OR BEHAVIORAL ABNORMALITIES (1); NEURODEVELOPMENTAL DISORDER WITH SEVERE MOTOR IMPAIRMENT, ABSENT LANGUAGE, CEREBRAL HYPOMYELINATION, AND BRAIN ATROPHY (1); NEURODEVELOPMENTAL DISORDER WITH MOTOR ABNORMALITIES, SEIZURES, AND FACIAL DYSMORPHISM (1)
